Organism: Homo sapiens
Source: Enrichr library DisGeNET
Set type: genes associated with a disease
Resource: https://www.disgenet.org

Genes (122):
GABRA1, ABAT, NHLRC1, GHRL, PDYN, GABRG2, PRKCD, TRH, HTR1A, OPRM1, NGF, GNB3, PIGM, CRH, RBFOX1, KCNQ2, CNR1, ACHE, GABRA5, ATAD3A, TSC2, CHRNA4, PRRT2, POMC, CLU,
CHRNA5, TCF4, CHRNB4, CHD2, ADORA2A, LEP, SIGMAR1, SLC6A2, ALPL, SLC6A1, GAMT, PVALB, CHRM1, NGFR, MIB1, REST, SCN1A, GRIK1, HCN1, DHFR, PTGS2, KCNMA1, IL6, CSTB, SCN9A,
RNU4ATAC, APEX1, DRD3, CHRNA3, SLC17A7, IFNB1, CCK, SLC8A1, SLC2A1, APOE, DRD1, SOD2, IMPA1, NRP2, FAAH, CNNM2, DRD2, MT3, OPRK1, SLC1A1, SST, ALDH5A1, HTR1B, PAM, BCHE,
SLC8A3, ATP7A, CHAT, EPM2A, NOS1, PCDH19, SLC12A5, CAT, SMARCA2, OXT, FGFR3, FOXG1, BDNF, EHMT1, ABCC2, SSTR2, FGF2, LETM1, CYP11A1, SLC30A1, MPDZ, KCNJ11, CHRNA7, SYN2, GOSR2,
SCN1B, NOS2, STX1B, ACAT1, ADRA1B, FOS, TSC1, IDH2, PNKP, CDKL5, MECP2, POLG, KCNA2, IL1B, AGT, SZT2, INS, NPY, ALAD, ABCB1, GAD2, PLPPR1

Gene list: Absence Seizures
